Gene set: PMC5342763-oncotarget-07-75585-s002.xlsx-Pattern 5 Down-Up-Supplementary File 1 Pattern 5 Genes Down-Regulated In LNCaP-DHT And In LNCaP-Abl Cells
Species: Homo sapiens
Database: Enrichr library Rummagene signatures
Study: PMC5342763
Set type: gene sets mined from supplementary tables of open-access papers
Resource: https://rummagene.com/

Labelled up (229):
ABLIM2, ADTRP, AGBL1, ANKRD29, ANLN, APOBEC3B, APOBEC3D, APOBEC3F, APOBEC3G, APOBEC3H, ARHGAP11A, ARHGEF39, ASF1B, ASNS, ASPM, ATAD2, AURKA, BCL11B, BHLHE40, BLM, BRCA1, BRCA2, BRIP1, BUB1, BUB1B,
CCDC150, CCNA2, CCNB2, CD55, CDC25C, CDC45, CDCA3, CDCA4, CDCA5, CDCA7, CDK6, CDKN3, CDT1, CEBPB, CENPA, CENPE, CENPF, CENPH, CENPK, CENPM, CENPN, CENPU, CEP152, CEP55, CFAP43,
CFAP91, CHCHD4, CHEK1, CIP2A, CIT, CKS1B, CLSPN, CMTM7, CNTNAP2, DAPL1, DBP, DDIAS, DEPDC1, DEPDC1B, DIAPH3, DSCC1, DTL, E2F1, E2F2, E2F7, E2F8, EGF, EIF4EBP1, ELOVL2, ELOVL5,
EME1, ESCO2, ESPL1, EXO1, EXOSC8, EZH2, FAM174B, FANCA, FANCI, FEN1, FERMT1, GINS2, GINS3, GINS4, GRIN2A, GTSE1, H1-5, HASPIN, HELLS, HERC3, HJURP, HLA-DRB1, HLA-DRB3, HLA-DRB4, HLA-DRB5,
HMGB2, HMMR, HSD3B1, HSD3B2, IARS1, INPP4B, IQGAP3, IRS1, KCNMA1, KCNT1, KIF11, KIF14, KIF15, KIF20A, KIF22, KIF23, KIF2C, KIF4A, KIF4B, KLK1, KLK15, KLK5, KNL1, KNTC1, LAMA3,
LONRF3, LRFN2, LRRC4B, MAD2L1, MAT1A, MCM10, MCM2, MCM3, MCM4, MCM5, MELK, MKI67, MLKL, MND1, MNS1, MTFP1, MTFR2, MTHFD1L, MYBL1, NCAPG, NDC80, NEIL3, NEK2, NEURL1B, NUF2,
NUP58, NUSAP1, OIP5, OR51E2, ORC1, ORC6, PARPBP, PBK, PCLAF, PIF1, PIMREG, PKMYT1, PLCE1, PLIN2, PLK4, POC1A, POLA2, POLE2, POLQ, PRDX4, PRIM1, PRIM2, PSAT1, PSMC3IP, RAB36,
RAD51, RAD51AP1, RAD54L, RBM24, RBM33, RCN1, RFC3, RFC4, RHEBL1, RRM2, RTKN2, SACK1D, SGO1, SH2D1A, SHCBP1, SIRPD, SKA1, SKA3, SLC1A5, SLC7A11, SMC4, SPC24, SPC25, STC2, STIL,
STING1, STK17B, STOM, SYCE2, TAP2, TCF19, THUMPD2, TICRR, TK1, TMPO, TOP2A, TRIB3, TRIL, TROAP, TTK, TYMS, UBE2C, UBE2T, UCK2, UHRF1, WDHD1, WDR62, WRAP53, WWTR1, XPOT,
XRCC3, ZNF367, ZWILCH, ZWINT
